Organism: Bos taurus
Source: Gene Ontology annotations
Aspect: cellular component
Evidence codes: IEA electronic annotation

Genes annotated directly (1):
- PHPT1 (phosphohistidine phosphatase 1): located in, IEA

GO term: leading edge of lamellipodium
That part of the lamellipodium which represents the distal part of the structure.
Identifier: GO:0061851
Parent terms: is a cell leading edge; part of lamellipodium
